WAY-226893
Homo sapiens, Probes & Drugs

Targets (17):
- L3MBTL1 (L3MBTL histone methyl-lysine binding protein 1): biochemical pActivity 4.5
- POLB (DNA polymerase beta): biochemical pActivity 4.95
- LMNA (lamin A/C): biochemical pActivity 5.0
- FFP: biochemical pActivity 4.75
- APEX1 (apurinic/apyrimidinic endodeoxyribonuclease 1): biochemical pActivity 4.8
- BLM (BLM RecQ like helicase): biochemical pActivity 4.55
- MAPK1 (mitogen-activated protein kinase 1): biochemical pActivity 4.5
- TDP1 (tyrosyl-DNA phosphodiesterase 1): biochemical pActivity 5.5
- GAA (alpha glucosidase): biochemical pActivity 5.55
- FBXO3 (F-box protein 3): biochemical pActivity 4.75
- MAPT (microtubule associated protein tau): biochemical pActivity 4.88
- PKM (pyruvate kinase M1/2): biochemical pActivity 4.5
- PHKA2 (phosphorylase kinase regulatory subunit alpha 2): biochemical pActivity 4.6
- MCL1 (MCL1 apoptosis regulator, BCL2 family member): biochemical pActivity 5.57
- RECQL (RecQ like helicase): biochemical pActivity 4.55
- TGR: biochemical pActivity 4.7
- KDM4E (lysine demethylase 4E): biochemical pActivity 4.6
